GO0004445 inositol polyphosphate 5 phosphatase activity
Mus musculus, miEAA, miRWalk GO mature

microRNAs (4):
mmu-miR-181a-5p mmu-miR-149-5p mmu-miR-155-5p mmu-miR-340-5p
